Curated Gene Ontology annotations of one organism
Evidence codes: EXP inferred from experiment

homoserine O-acetyltransferase activity (molecular function, GO:0004414)
- metXA (Homoserine O-acetyltransferase): enables, EXP PMID:28581482

Organism: Methanocorpusculum labreanum Z
